# RORC (RAR related orphan receptor C)

Organism: Homo sapiens
Source: TFLink, small- and large-scale evidence

Targets (3):
- SULT2A1 (sulfotransferase family 2A member 1)
- IL17A (interleukin 17A)
- IL22 (interleukin 22)
